Organism: Homo sapiens
Source: Harmonizome dataset PFOCR Pathway Figure Associations 2024
Set type: pathway
Association: protein-pathway associations extracted from figures in published literature
Measurement: association by literature curation

Genes (8):
- GLS (glutaminase)
- CIT (citron rho-interacting serine/threonine kinase)
- ACLY (ATP citrate lyase)
- MAL (mal, T cell differentiation protein (MAL blood group))
- SLC25A1 (solute carrier family 25 member 1)
- HP (haptoglobin)
- PC (pyruvate carboxylase)
- SLC25A51 (solute carrier family 25 member 51)

Set: PMC11035622__F8
Mitochondrial enzyme FAHD1 reduces ROS in osteosarcoma (Pathway Figure Optical Character Recognition, )
Study: PMC11035622
Link: https://pfocr.wikipathways.org/figures/PMC11035622__F8.html
